Set: selective autophagy (GO:0061912)
Species: Caenorhabditis elegans
Database: WormEnrichr library GO Biological Process AutoRIF
Set type: genes linked to the term through PubMed papers that mention both

Genes (20):
pgl-1, bec-1, pdr-1, cps-6, sepa-1, rab-7, epg-7, lgg-1, pgl-3, ikke-1, vps-39, epg-2, skn-1, hyl-2, lgg-2, exp-1, sqst-1, xpo-1, hlh-30, vps-34
